Set: PODOFILOX
Species: Homo sapiens
Database: Enrichr library DGIdb Drug Targets 2024
Set type: protein targets of a drug or compound
Resource: https://dgidb.org/

Genes (21):
AR, CYP3A4, GMNN, NR0B1, PAX8, TOP2A, TUBA1A, TUBA1B, TUBA1C, TUBA3C, TUBA3D, TUBA3E, TUBA4A, TUBB, TUBB1, TUBB2A, TUBB2B, TUBB3, TUBB4A, TUBB6, TUBB8
